GO term: embryonic brain development
Species: Canis lupus familiaris
Database: Gene Ontology annotations
Description: The process occurring during the embryonic phase whose specific outcome is the progression of the brain over time, from its formation to the mature structure.
Identifier: GO:1990403
Parent terms: is a embryonic organ development
Aspect: biological process
Evidence codes: IEA electronic annotation

Genes annotated directly: involved in, IEA (8):
- BLOC1S2 (biogenesis of lysosomal organelles complex 1 subunit 2)
- TBC1D23 (TBC1 domain family member 23)
- CTNNB1 (catenin beta 1)
- WNT1 (Wnt family member 1)
- RNF112 (ring finger protein 112)
- EN1 (engrailed homeobox 1)
- EN2 (engrailed homeobox 2)
- PRICKLE1 (prickle planar cell polarity protein 1)
